H3K4me3 keratinocyte hg19 (part 1 of 2)
Homo sapiens, Enrichr library ENCODE Histone Modifications 2015

Set type: genes marked by a histone modification in a cell type, from ChIP-seq
Resource: http://genome.ucsc.edu/ENCODE/downloads.html

Genes (3344):
A1BG, AADAT, AARD, AASDHPPT, ABAT, ABCD2, ABCE1, ABCG2, ABCG4, ABHD1, ABHD11, ABHD14B, ABHD17B, ABLIM1, ABTB1, ACAD10, ACADM, ACAT2, ACBD3, ACBD7, ACE, ACIN1, ACO1, ACOT1, ACOT12,
ACOT8, ACOXL, ACP2, ACTG1, ACTRT3, ACVR2A, ADAM12, ADAM17, ADAM22, ADAM23, ADAMTS14, ADAMTS17, ADAMTS5, ADAMTSL1, ADAT3, ADCY1, ADGB, ADGRA2, ADGRA3, ADGRB3, ADGRG6, ADGRV1, ADHFE1, ADISSP, ADM2,
ADPRH, ADPRM, ADRB1, AFAP1L1, AFG2A, AFG3L1P, AFMID, AGBL4, AGFG1, AGFG2, AGO2, AGPS, AGR2, AHCTF1, AHDC1, AHI1, AHI1-DT, AIG1, AIP, AK1, AK7, AK9, AKAP13, AKAP5, AKAP7,
AKIRIN2-AS1, AKR7A2, ALAD, ALDH16A1, ALDH1A1, ALDH1A3, ALDH5A1, ALDOC, ALG12, ALG2, ALKAL1, ALKBH4, ALKBH5, ALKBH6, ALX4, AMDHD1, AMDHD2, AMER1, AMIGO1, AMMECR1L, AMOT, AMZ2P1, ANAPC16, ANAPC2, ANGPTL4,
ANKDD1A, ANKIB1, ANKK1, ANKRA2, ANKRD11, ANKRD13A, ANKRD16, ANKRD18A, ANKRD18B, ANKRD18DP, ANKRD20A5P, ANKRD22, ANKRD27, ANKRD28, ANKRD31, ANKRD40, ANKRD45, ANKRD63, ANKS1A, ANKS1B, ANKS3, ANO6, ANOS1, ANTKMT, ANXA4,
ANXA6, AOX1, AP1S2, AP1S3, AP2A1, AP3B1, AP3B2, AP4B1, AP4E1, AP4S1, AP5B1, AP5S1, AP5Z1, APBB1, APBB3, APCDD1L, APH1A, APH1B, APLP2, APOBEC3H, APOC1, APOLD1, APOM, APP, AQP10,
AQP11, ARAP3, ARFIP1, ARHGAP1, ARHGAP11A, ARHGAP11B, ARHGAP12, ARHGAP17, ARHGAP22, ARHGAP27, ARHGAP31, ARHGAP33, ARHGAP40, ARHGAP45, ARHGEF10, ARHGEF11, ARHGEF12, ARHGEF19, ARHGEF37, ARID1A, ARID5B, ARIH2OS, ARL1, ARL14, ARL2,
ARL2-SNX15, ARL3, ARL5B, ARL6, ARMC1, ARMC2, ARMC5, ARMC6, ARMC7, ARMH1, ARMH4, ARPC4, ARPC4-TTLL3, ARRB1, ARRB2, ARSA, ARSK, ARVCF, AS3MT, ASF1B, ASPSCR1, ASXL3, ATF4, ATG10, ATG14,
ATG2B, ATG3, ATG4D, ATP12A, ATP23, ATP5F1D, ATP6V1C2, ATP8B5P, ATRAID, ATRIP, ATRNL1, ATXN2, ATXN2L, ATXN7, AURKA, AUTS2, AXL, B3GNT3, B3GNT9, B4GALNT1, B4GALNT3, B9D1, B9D2, BABAM2, BACE2,
BAG2, BAHD1, BAIAP2, BAK1, BAMBI, BANF1, BANF2, BANP, BAZ1B, BBS4, BBS9, BCAP29, BCAS3, BCKDHA, BCKDHB, BCL2L1, BCL2L12, BCO1, BCO2, BCR, BCS1L, BDKRB1, BEAN1, BEND3, BEX1,
BEX4, BHLHE22, BHLHE41, BHMT2, BICD1, BID, BIN1, BIRC2, BIRC3, BLM, BLOC1S4, BLVRB, BMF, BMP2, BMP3, BMP8B, BMPR1A, BMS1, BMS1P4, BOC, BOD1L1, BORA, BORCS8, BORCS8-MEF2B, BPHL,
BPNT1, BPNT2, BRCA1, BRD9, BRF1, BRINP1, BRPF3, BSDC1, BST1, BTAF1, BTBD3, BTBD9, BTN3A1, BTN3A2, BTN3A3, BUB1, C11orf52, C11orf71, C12orf42, C12orf56, C14orf119, C17orf107, C19orf44, C1GALT1C1, C1orf174,
C1orf220, C1orf56, C1orf74, C1QL4, C1R, C1RL-AS1, C21orf58, C3orf62, C3orf80, C5orf22, C8orf33, C9orf163, C9orf50, CA2, CA5B, CA9, CABCOCO1, CACFD1, CACHD1, CACNA1C, CACNB4, CAMK1, CAMK2G, CAMK2N2, CAMK4,
CAMKMT, CAMTA1, CAPN1, CAPRIN2, CAPS2, CARD16, CARD8, CARD8-AS1, CARINH, CARMIL3, CASK, CASP8AP2, CASP9, CASTOR1, CATSPER2P1, CATSPERE, CBX2, CC2D2A, CCDC102A, CCDC107, CCDC117, CCDC121, CCDC124, CCDC13, CCDC134,
CCDC136, CCDC138, CCDC15, CCDC157, CCDC169, CCDC169-SOHLH2, CCDC175, CCDC180, CCDC184, CCDC186, CCDC22, CCDC28B, CCDC34, CCDC57, CCDC61, CCDC62, CCDC82, CCDC83, CCDC97, CCNA1, CCNJL, CCNK, CCNL2, CCNT1, CCS,
CCSER1, CCZ1B, CD70, CD83, CDC14B, CDC23, CDC25A, CDC25C, CDC26, CDC42EP5, CDCA5, CDH10, CDH11, CDH2, CDK11A, CDK11B, CDK13, CDK19, CDK2AP1, CDK2AP2, CDK5R1, CDK5R2, CDKL1, CDKL2, CDKL5,
CDKN1A, CDNF, CDT1, CDYL2, CECR2, CELSR3, CENATAC, CENPBD1P, CENPK, CENPL, CENPM, CENPN, CENPO, CENPT, CEP135, CEP162, CEP170B, CEP250, CEP57, CEP63, CEP68, CEP76, CERCAM, CERK, CERS2,
CERT1, CETN4P, CFAP119, CFAP144, CFAP161, CFAP221, CFAP263, CFAP298, CFAP410, CFAP44, CFAP46, CFAP53, CFAP65, CFAP68, CFAP77, CFAP91, CFAP95, CHCHD10, CHCHD5, CHD3, CHDH, CHERP, CHFR, CHMP4C, CHMP6,
CHORDC1, CHP2, CHRNA5, CHRNA6, CHRNA7, CHRNB1, CHRNB2, CHST11, CHST13, CHST3, CHST6, CHSY1, CHSY3, CHTF8, CIAPIN1, CIART, CIDEB, CIDECP1, CIMAP3, CIMIP2C, CIMIP5, CIPC, CIRBP-AS1, CIZ1, CKAP2,
CKAP5, CKLF, CKLF-CMTM1, CLBA1, CLCA4, CLCF1, CLDN23, CLDN3, CLEC2A, CLEC2B, CLGN, CLIC3, CLMB, CLMP, CLOCK, CLP1, CLPB, CLPSL2, CLPTM1, CLPTM1L, CLSTN1, CLSTN3, CLTRN, CLXN, CLYBL,
CMPK2, CMSS1, CMTM7, CMTM8, CMYA5, CNKSR1, CNOT2, CNOT8, CNOT9, CNP, CNPY4, CNST, CNTF, CNTFR, CNTNAP1, CNTNAP2, CNTROB, COA5, COA6, COCH, COIL, COL14A1, COL21A1, COL22A1, COL25A1,
COL4A2, COL4A5, COL4A6, COL5A3, COL6A4P1, COL7A1, COL8A1, COMMD10, COPA, COPG1, COPS8, COPZ1, COQ5, COQ6, COQ9, CORO1A, CORO1B, COX11, COXFA4, COXFA4L3, CPD, CPE, CPEB1, CPEB2, CPED1,
CPNE2, CPOX, CPSF7, CR1L, CRABP2, CRACDL, CRACR2A, CRAMP1, CREG1, CRELD1, CRELD2, CRIP2, CRIP3, CRISPLD2, CRTAP, CRTC1, CRTC3, CRYBB2P1, CRYGN, CRYZ, CSAD, CSPG4, CSRP1, CSTF1, CSTF2,
CSTF2T, CTBP2, CTDP1, CTDSP1, CTDSPL, CTDSPL2, CTNS, CTSA, CTSF, CTSH, CTTNBP2, CTU2, CTXN2, CUEDC1, CUL1, CUTC, CWH43, CX3CL1, CXADR, CXCL1, CXCL2, CXCL3, CXCL5, CYB561, CYB561A3,
CYB561D1, CYB561D2, CYB5D1, CYB5D2, CYBC1, CYFIP2, CYP2J2, CYP2U1, CYP39A1, CYP46A1, CYP4F11, CYP4V2, CYP7B1, CYRIB, CYSRT1, DAAM2, DACH1, DACH2, DACT1, DAGLA, DALRD3, DAP3, DAPK2, DAPK3, DARS2,
DAW1, DCAF6, DCBLD1, DCHS2, DCLK2, DCLRE1A, DCPS, DCTN5, DDIT4L, DDO, DDX1, DDX11L2, DDX12P, DDX19A, DDX3X, DDX51, DDX54, DDX60, DDX60L, DEAF1, DEDD, DEF8, DEGS2, DELE1, DENND1A,
DENND1B, DENND2B, DENND2C, DENND6B, DERL3, DEXI, DGAT2, DGCR6L, DGCR8, DGKD, DGKE, DGKG, DHCR7, DHDH, DHFR2, DHRS12, DHRS4, DHRS4L1, DHX35, DHX57, DICER1-AS1, DIPK1A, DIPK2A, DIRAS2, DIS3,
DISC1, DISP2, DISP3, DIXDC1, DKK1, DKK2, DKK4, DLD, DLG1, DLG4, DLGAP1, DLGAP1-AS1, DLL4, DLST, DLX3, DMAC2L, DMAP1, DMRT1, DMXL1, DMXL2, DNAAF11, DNAAF19, DNAAF8, DNAH11, DNAH12,
DNAH6, DNAH7, DNAH8, DNAI3, DNAJC13, DNAJC19, DNAJC28, DNAJC7, DNAJC9, DNASE1L1, DNM1, DNMT3A, DNMT3B, DOC2A, DOCK1, DOCK3, DOCK7, DOCK8, DOCK9, DOK7, DPP3, DPP7, DPY19L2, DPY19L2P2, DPY19L2P4,
DPY19L3, DPYSL2, DRAXIN, DRC1, DRC11, DRC5, DRC8, DROSHA, DSCAM, DSG3, DTX3, DTX3L, DUOX1, DUOXA1, DUOXA2, DUSP10, DUSP19, DUSP2, DUSP26, DUSP29, DXO, DYDC1, DYDC2, DYNC2I2, DYNLRB1,
DYNLRB2, DYNLT2, DYNLT5, DYRK3, DYSF, DZANK1, DZIP3, E2F6, EBF2, EBLN3P, ECD, ECE1, ECHS1, ECT2L, EDARADD, EDN1, EDN2, EED, EEF1AKMT3, EEF1D, EEF1DP3, EEF2, EEIG1, EEIG2, EEPD1,
EFCAB10, EFCAB12, EFCAB13, EFCAB6, EFCAB7, EFHC2, EFHD1, EFNA4, EFNA5, EFNB2, EFS, EGF, EGFEM1P, EGR4, EHD3, EHD4, EHHADH, EID3, EIF1AX, EIF2B5, EIF2S3, EIF3F, EIF4ENIF1, EIF5A, EIF5B,
ELAVL2, ELL3, ELMOD1, ELOB, ELOVL2, ELOVL3, ELP4, EMC4, EMID1, EML1, EN1, ENAH, ENDOG, ENKD1, ENO4, ENOSF1, ENOX1, ENPP2, ENPP4, ENY2, EOGT, EOMES, EP300, EPB41L3, EPB41L4A,
EPB41L4A-DT, EPC2, EPCAM, EPG5, EPHB1, EPHB3, EPHX1, EPHX2, EPM2A, EPS8, EPS8L1, ERAL1, ERBB4, ERC1, ERCC2, ERCC6L2-AS1, ERCC8, ERGIC1, ERICH5, ERICH6, ERLEC1, ERMAP, ERMARD, ERP29, ERP44,
ESM1, ESPL1, ESPN, ETF1, ETNPPL, ETV3, EVC, EVI2B, EXO1, EXOC3, EXOSC1, EXOSC7, EXOSC8, EXTL2, FA2H, FAABTP, FABP5P3, FADS2, FADS6, FAHD2A, FAHD2B, FAM111A, FAM111B, FAM114A2, FAM117B,
FAM120A2P, FAM124A, FAM131C, FAM149A, FAM149B1, FAM153CP, FAM161B, FAM168A, FAM168B, FAM169A, FAM171A1, FAM174C, FAM185A, FAM201A, FAM20C, FAM222A, FAM24B, FAM24B-CUZD1, FAM3A, FAM47E-STBD1, FAM50B, FAM66C, FAM78A, FAM81A, FAM86B1,
FAM91A1, FAN1, FANCA, FANCD2, FANCM, FAS-AS1, FAT1, FAXDC2, FBF1, FBXL13, FBXL15, FBXL16, FBXL19, FBXL21P, FBXL6, FBXL8, FBXO10, FBXO11, FBXO16, FBXO2, FBXO38, FBXO39, FBXO41, FBXO43, FBXO44,
FBXO45, FBXO6, FBXW7, FBXW8, FCHSD1, FCSK, FDX1, FDXACB1, FDXR, FEM1A, FER1L5, FERMT2, FES, FEZF1, FGF14-IT1, FGF19, FGF2, FGFR1OP2, FGGY, FHAD1, FHIP1A, FHIP1B, FIBCD1, FIG4, FIGN,
FIZ1, FJX1, FKBP1A, FKBP1A-SDCBP2, FKBP5, FLJ35024, FLJ37035, FLJ43390, FLT1, FLT3, FLT3LG, FLVCR1, FLVCR2, FLYWCH2, FMC1, FMNL1, FMNL2, FMO4, FNDC4, FOCAD, FOXA1, FOXC2, FOXN2, FOXO4, FOXRED2,
FPGT, FPGT-TNNI3K, FRA10AC1, FRAS1, FRAT2, FREM2, FRG1BP, FRMPD1, FRMPD4, FRRS1L, FSIP1, FST, FTL, FTSJ3, FUNDC2, FUT2BP, FUZ, FXYD6-FXYD2, FYTTD1, FZD5, FZD8, G6PD, GAB2, GABPB1-IT1, GABRA2,
GADD45G, GADL1, GALNS, GALNT10, GALNT5, GALNT6, GALNTL6, GARIN5A, GARS1, GAS1, GATAD1, GATC, GBX1, GCC2, GCHFR, GCN1, GCOM1, GCSH, GET3, GFPT2, GGH, GGT1, GGT7, GGTA1P, GINS2,
GJA3, GJB2, GJB4, GJB6, GJC3, GKAP1, GLB1L, GLIDR, GLIPR1L1, GLIPR2, GLMP, GLRA2, GLRA3, GLT8D1, GLT8D2, GLYCTK, GMNN, GNAQ, GNAS-AS1, GNG4, GNG5, GNMT, GOLGA2, GOLT1A, GOLT1B,
GON7, GORAB, GORASP1, GPAA1, GPAT3, GPATCH4, GPC4, GPHRB, GPN1, GPN3, GPR107, GPR137, GPR137B, GPR160, GPR161, GPR3, GPR37, GPR83, GPRASP3, GPRC5B, GPS1, GPX7, GRAMD4, GRB14, GRHL1,
GRIA2, GRIPAP1, GRK2, GRK3, GRSF1, GRWD1, GSR, GSTM4, GSTO2, GSTP1, GSX1, GTF2A1, GTF2E1, GTF2F1, GTF2H2C, GTF2H2C_2, GTF2I, GTF3C1, GTPBP3, GUCY1A2, GUSBP1, GUSBP5, GYG1, GYS1, H2AC13,
H2AC14, H2AC16, H2AC20, H2AC21, H2AC25, H2BC12, H2BC13, H2BC14, H2BC15, H2BC18, H2BC26, H2BC8, H2BP1, H3C2, H3C3, H3C6, H3C7, H4C11, H4C12, H4C3, H4C8, H4C9, HAAO, HACD1, HACL1,
HAP1, HAPSTR1, HAR1B, HAUS7, HBP1, HCAR1, HCFC2, HCN3, HDAC11, HDAC2, HDAC4, HDAC5, HDAC7, HDHD2, HDHD3, HDHD5-AS1, HEATR5B, HEATR6, HEBP1, HEBP2, HECW2, HEG1, HELB, HELLS, HELQ,
HELZ, HERC1, HERC5, HEXD, HEXIM1, HIGD2B, HINT2, HIP1, HIP1R, HIPK1, HIPK3, HIRA, HLX, HMBS, HMG20A, HMGA2, HMMR, HMSD, HNRNPL, HNRNPUL2, HNRNPUL2-BSCL2, HOOK1, HOPX, HOTTIP, HOXA2,
HOXA4, HOXD9, HP1BP3, HPDL, HRH2, HS3ST1, HS3ST2, HSD17B11, HSD17B14, HSD17B7, HSD17B7P2, HSPA4, HSPA6, HSPA7, HTR2A, HTR2C, HTRA2, HTT-AS, HYAL1, HYAL3, ICA1L, ICAM1, ICOSLG, IDH3A, IDUA,
IFI27L2, IFI44, IFI44L, IFI6, IFT172, IFT22, IFT25, IFT27, IFT52, IFT56, IFT70B, IFT74, IFT80, IGFBP3, IGFBPL1, IGSF9, IK, IKZF1, IKZF3, IL12A, IL15, IL17RB, IL1RAPL2, IL20, IL36G,
IL4I1, IL6, ILDR1, ILDR2, ILF2, IMMT, IMP4, INF2, ING1, ING5, INGX, INO80, INO80C, INO80D, INPP4B, INSR, INSYN2A, INTS15, INTU, IPO13, IQUB, IRAK1BP1, IRAK3, IRGQ, IRS1,
IRS2, IRS4, IRX3, ISM2, ISOC2, IST1, ISY1, ISY1-RAB43, ITGAV, ITGB1BP1, ITGB5, ITGB8, ITGBL1, ITM2C, ITPA, IWS1, JADE1, JADE2, JAZF1-AS1, JCAD, JDP2, JHY, JMJD6, JOSD1, JOSD2,
JRK, JRKL, JUNB, KANK3, KAT2B, KAT5, KAT6B, KATNAL1, KATNB1, KAZN, KBTBD3, KBTBD7, KCNAB2, KCND2, KCNH4, KCNJ12, KCNJ2, KCNK5, KCNMB4, KCNN2, KCNN3, KCNN4, KCNQ5, KCNS2, KCTD12,
KCTD13, KCTD14, KCTD20, KCTD21, KCTD3, KCTD5, KCTD7, KCTD8, KDELR3, KDF1, KDM4A, KDM4B, KDM4C, KDM7A, KDR, KHDRBS1, KHNYN, KHSRP, KIAA0319, KIAA0825, KIAA1549, KIAA1586, KIF11, KIF16B, KIF5A,
KIF9, KIF9-AS1, KLF12, KLF13, KLHDC1, KLHDC3, KLHDC8B, KLHDC9, KLHL17, KLHL18, KLHL22, KLHL23, KLHL26, KLHL32, KLHL35, KLRG2, KMT5C, KNDC1, KPNA3, KRABD4, KREMEN2, KRIT1, KRT10-AS1, KRT15, KRT16,
KRT222, KRT31, KRT6A, KRT6B, KRT7, KRTCAP2, KY, L2HGDH, L3MBTL4, LACC1, LAD1, LAGE3, LAMB2, LAMC1, LANCL3, LAP3, LAPTM4A, LARP1, LAYN, LCE1C, LCOR, LDHC, LDLRAD3, LENG8, LENG9,
LETM1, LGALS3BP, LGALSL, LGI2, LGR5, LHFPL1, LHPP, LHX1, LHX2, LHX6, LIG1, LIG3, LIMA1, LIN9, LINC00115, LINC00240, LINC00265, LINC00466, LINC00471, LINC00479, LINC00526, LINC00954, LINC01138, LINC01530, LINC01546,
LINC01558, LINC02872, LINC02875, LINC02913, LINS1, LIPH, LIPT1, LLGL2, LMNB1, LMNTD1, LNPEP, LOC100127983, LOC100128071, LOC100128252, LOC100128338, LOC100128822, LOC100129480, LOC100130015, LOC100130093, LOC100130557, LOC100130581, LOC100130691, LOC100130855, LOC100130950, LOC100130987,
LOC100130992, LOC100131067, LOC100131193, LOC100131434, LOC100131496, LOC100131564, LOC100132215, LOC100132352, LOC100132774, LOC100133091, LOC100133315, LOC100133957, LOC100134368, LOC100134713, LOC100190938, LOC100286793, LOC100286938, LOC100287015, LOC100287036, LOC100287177, LOC100287765, LOC100287944, LOC100288069, LOC100288428, LOC100288842,
LOC100288974, LOC100289509, LOC100289561, LOC100302401, LOC100379224, LOC100499177, LOC100499227, LOC100505622, LOC100505648, LOC100505658, LOC100505666, LOC100505678, LOC100505687, LOC100505702, LOC100505715, LOC100505806, LOC100505894, LOC100505933, LOC100506233, LOC100506305, LOC100506368, LOC100506451, LOC100506469, LOC100506844, LOC100506939,
LOC100506994, LOC100507127, LOC100507156, LOC100507217, LOC100507240, LOC100507462, LOC100507557, LOC100507589, LOC100630918, LOC100630923, LOC100631378, LOC139201, LOC148413, LOC149773, LOC151174, LOC152742, LOC155060, LOC202181, LOC202781, LOC219347, LOC220729, LOC220906, LOC253039, LOC254128, LOC255130,
LOC283194, LOC283553, LOC283683, LOC283856, LOC284023, LOC284385, LOC284408, LOC284798, LOC286002, LOC286189, LOC338651, LOC338799, LOC339529, LOC340037, LOC340544, LOC375190, LOC375196, LOC388588, LOC388630, LOC389458, LOC389705, LOC390940, LOC391322, LOC399815, LOC400456,
LOC400752, LOC400891, LOC401022, LOC401980, LOC402160, LOC439949, LOC439994, LOC440434, LOC440925, LOC441242, LOC442421, LOC494558, LOC550643, LOC554206, LOC554223, LOC641298, LOC642846, LOC643387, LOC643733, LOC643770, LOC644554, LOC645166, LOC645206, LOC645513, LOC646762,
LOC646862, LOC646903, LOC678655, LOC728024, LOC728084, LOC728323, LOC728613, LOC728752, LOC728819, LOC728855, LOC729156, LOC729178, LOC729234, LOC729852, LOC730091, LOC730101, LOC730102, LOC731275, LOC80054, LOC84989, LOC91450, LOC92249, LOC93622, LOC96610, LONRF3,
LPAR2, LPP-AS2, LRBA, LRFN2, LRG1, LRIF1, LRIG3, LRP1, LRRC14, LRRC32, LRRC37A3, LRRC40, LRRC42, LRRC45, LRRC4C, LRRC8C-DT, LRRIQ3, LRRN4, LRRN4CL, LRWD1, LSM1, LSM7, LTAP1, LTB4R, LTBP1,
LTBP2, LUC7L2, LUZP2, LVRN, LY6K, LYAR, LYPD6B, LYRM2, LYRM7, LYSET, LYSMD1, LYSMD2, LZTR1, MACC1, MAD2L1BP, MAGEE2, MAIP1, MAN1A2, MAN1B1, MAN2C1, MANEAL, MANSC1, MAP1LC3B2, MAP2K6, MAP3K1,
MAP3K13, MAP3K3, MAP3K6, MAP7, MAPK1, MAPK6, MAPKAPK5, MARCHF3, MARCHF8, MARCHF9, MARF1, MAST2, MASTL, MATCAP1, MATCAP2, MATN3, MAU2, MB21D2, MBD5, MBLAC1, MBNL3, MCF2L, MCIDAS, MCM8, MCMBP
